Gene list: PMC7226942-12864 2019 5535 MOESM5 ESM.xlsx-Clique Index-EGR1 EGR1
Species: Homo sapiens
Database: Enrichr library Rummagene transcription factors
Study: PMC7226942
Set type: gene sets mined from supplementary tables of open-access papers
Resource: https://rummagene.com/

Genes (16):
TCF7L2, IRF1, ETS1, MAZ, CEBPA, CEBPB, EBF1, FOXP1, NFATC1, NFKB1, HNF4A, CTCF, EGR1, NRF1, HSF1, SRF
